Organism: Homo sapiens
Source: Human Phenotype Ontology gene annotations

Genes with this phenotype in their diseases (11):
- KCNN4 (potassium calcium-activated channel subfamily N member 4): Dehydrated hereditary stomatocytosis (ORPHA:3202, very rare)
- SLC4A1 (solute carrier family 4 member 1 (Diego blood group)): Dehydrated hereditary stomatocytosis (ORPHA:3202, very rare)
- CTNNB1 (catenin beta 1): Pediatric hepatocellular carcinoma (ORPHA:33402, frequent)
- F8 (coagulation factor VIII): X-Linked Thrombophilia due to Factor VIII Defect (OMIM:301071, 1/1)
- PSKH1 (protein serine kinase H1): cholestasis, progressive familial intrahepatic, 13 (OMIM:620962, 1/1)
- SERPINC1 (serpin family C member 1): Hereditary thrombophilia due to congenital antithrombin deficiency (ORPHA:82, occasional)
- PIEZO1 (piezo type mechanosensitive ion channel component 1 (Er blood group)): Dehydrated hereditary stomatocytosis (ORPHA:3202, very rare)
- PIGM (phosphatidylinositol glycan anchor biosynthesis class M): hypercoagulability syndrome due to glycosylphosphatidylinositol deficiency (OMIM:610293, 2/3)
- NOTCH1 (notch receptor 1): Adams-Oliver syndrome 5 (OMIM:616028, 1/6)
- MET (MET proto-oncogene, receptor tyrosine kinase): Pediatric hepatocellular carcinoma (ORPHA:33402, frequent)
- JAK2 (Janus kinase 2): Polycythemia vera (ORPHA:729, occasional)

Phenotype: Portal vein thrombosis
Thrombosis of the portal vein and/or its tributaries, which include the splenic vein and the superior and inferior mesenteric veins.
Identifier: HP:0030242
Synonyms: Blood clot in portal vein
Parent terms: is a Splanchnic vein thrombosis; is a Abnormal portal venous system morphology
